Organism: Homo sapiens
Source: Gene Ontology annotations
Aspect: biological process
Evidence codes: IEA electronic annotation; ISS sequence or structural similarity

Genes annotated directly (1):
- NOTCH1 (notch receptor 1): involved in, ISS; IEA

GO term: venous endothelial cell differentiation
The process in which a relatively unspecialized endothelial cell acquires specialized features of a venous endothelial cell, a thin flattened cell that lines the inside surfaces of veins.
Identifier: GO:0060843
Parent terms: is a blood vessel endothelial cell differentiation
